GO term: mitotic spindle disassembly
Species: Aspergillus nidulans FGSC A4
Database: Gene Ontology annotations
Description: The controlled breakdown of the spindle during a mitotic cell cycle.
Identifier: GO:0051228
Synonyms: mitotic spindle breakdown; mitotic spindle catabolism; mitotic spindle degradation; spindle breakdown during mitosis; spindle degradation during mitosis; spindle disassembly during mitosis
Parent terms: is a mitotic spindle organization; is a spindle disassembly
Aspect: biological process
Evidence codes: IBA biological aspect of ancestor; IEA electronic annotation; IMP mutant phenotype

Genes annotated directly (4):
- benA: acts upstream of or within, IMP PMID:6381507
- bimC: acts upstream of or within, IMP PMID:2138511
- npl4 (nuclear protein localization protein 4): involved in, IEA
- cdc48 (AAA family ATPase CDC48): involved in, IBA; IEA
